Transcription factor: FOXO4 (forkhead box O4)
Species: Homo sapiens
Database: ChEA3 tissue library, retina
Content: genes co-expressed with the factor in samples of this tissue

Co-expressed genes (300):
ST13, RPS11, ZNF211, POLDIP3, ZNF304, MT-CO3, BEX4, EIF3L, PHKA2, PJA1, MTMR3, ARMCX3, IFT27, HDAC6, KIZ, VPS16, ZNF317, OCRL, PRUNE1, CASC3, PCED1A, GID8, NCOA5, PI4KA, PATZ1,
RTL5, ZNF671, TMEM185A, CERK, ELMO2, ZCCHC14, TMLHE, DLG3, ZNF473, ZNF222, CCDC117, MAU2, DCAF7, ZNF627, CFDP1, ZNF134, KAT14, FBXO7, EBF4, BLCAP, PMEPA1, ZNF133, H1-0, ZNF550, RTL6,
UBB, FUNDC2, NOP9, MKRN1, EIF1B, ZNF337, THRA, ZSWIM3, HTATSF1, TM6SF2, SREBF2, ZNF763, LGI4, CSNK1E, KCTD15, LSM14B, AP000347.4, CES5AP1, PTPRA, TGIF2, RRAGB, RAB33A, RAB5B, ZNF227, ZNF606,
ZBTB33, RNF5, EPX, ADNP, SF3A1, RSPH14, SS18L1, MTFR1L, SPIN3, DGCR8, TNPO2, XPO7, ZNF175, RP4-669P10.19, ELP5, MIEF1, PLP1, ZNF302, BCRP3, ZNF32, ZBTB14, LGALS9DP, ZNF232, ZNF146, TRO,
ING4, ZNF615, ZCCHC3, MAGED2, PLCG1, PI4KAP2, PLAGL2, ZNF582, GGT7, C19orf18, UBE2Q1, KLF13, ZNF416, ZNF420, DGCR6, MT-ND4, MMD, MBD1, SRRM2, SRSF5, DDX17, SHLD1, EDC3, SEC23B, HNRNPUL2,
CRKL, AMZ2P1, LSM14A, NIPSNAP1, GPR107, MMUT, EOLA1, NXF1, USP43, SAFB, SUGP2, USP27X, MAMLD1, MT-CYB, ZMYM3, OFD1, MED12, SMARCB1, ZNF181, RNF185, DRICH1, RSAD1, PIP4K2B, ADARB1, MAP2K4,
STX8, MAGOH2P, POLR3F, COX7A2L, MAGEH1, CSRNP2, LRRC75B, MARF1, MAGEA8, GPCPD1, ZNF266, IST1, RPS4X, SNRPD3, RPL26, ZMAT1, DCAF12, RGL4, CTD-2207O23.12, ZNF182, YPEL5, SNN, USP21, UBTF, ZNF404,
MORC2, GPR173, CHKB, RAB28P5, RPL10, FMR1, AMER1, NINL, DHX40, SEPTIN5, GGA3, PSEN1, CLDND1, ZNF350, N4BP1, ZFP3, NEURL4, C19orf12, PIGU, CDK5RAP3, HID1, GPRASP2, ADGRL1, CRAMP1, SRRD,
RND2, NAPSA, COPZ1, NPIPP1, USP7, FAM219B, MT-CO1, GDPD2, TEX14BP, GABARAP, NALF2, RP5-981L23.2, PHC1, RBMX, RALGAPB, DNALI1, EWSR1, CDK3, ZZEF1, SRSF6, MKS1, GRIPAP1, ZBTB5, FAM220A, RNF167,
VPS26B, RAB11A, GEMIN8, PROKR2, ATP5PO, DYRK1A, KCTD2, PTOV1, PCYT1B, NFIL3, VN1R108P, STAU1, LTN1, BRME1, SLC25A17, EXOC7, FABP7, DERL3, ZNF586, PAIP2, MSL1, APPBP2, EFNB2, HPS4, TMEM254,
ZNF565, OGT, RTL10, KDM6B, DUSP16, EXD2, TAF9B, ZNF436, KDM6A, DYNLL2, KDM2A, NYNRIN, RBBP9, ZNF324, RBM39, RHBDL3, MORF4L1, MUM1, PAN2, RPRD1B, ZNF664, ORMDL3, CTD-3018O17.5, NXF2B, MTMR1,
RP11-2C24.9, RNMT, CTPS2, MTMR4, YJEFN3, ULK2, RFPL3S, ZIC3, ERVK3-1, NEO1, ZFP36L2, ZBED4, ZNF45, VBP1, SIAH1, SHD, NNAT, RAB14, ZNF577, FAM32A, ZNF776, LMBRD1, ABCB7, ARMCX1, KREMEN1
